Set: WP_HALLMARK_OF_CANCER_NON_MUTATIONAL_EPIGENETIC_REPROGRAMMING
Species: Homo sapiens
Database: MSigDB 2026.2.Hs, WikiPathways
Description: Hallmark of cancer non mutational epigenetic reprogramming
Exact source: WP5483

Members (17):
- ANKRD13C (ankyrin repeat domain 13C)
- CADM1 (cell adhesion molecule 1)
- CREBBP (CREB binding lysine acetyltransferase)
- DNMT1 (DNA methyltransferase 1)
- DNMT3A (DNA methyltransferase 3 alpha)
- EP300 (EP300 lysine acetyltransferase)
- EZH2 (enhancer of zeste 2 polycomb repressive complex 2 subunit)
- FTO (FTO alpha-ketoglutarate dependent dioxygenase)
- GGT6 (gamma-glutamyltransferase 6)
- HDAC1 (histone deacetylase 1)
- HDAC2 (histone deacetylase 2)
- IFITM3 (interferon induced transmembrane protein 3)
- IRS1 (insulin receptor substrate 1)
- NOL9 (nucleolar protein 9)
- PIP4K2A (phosphatidylinositol-5-phosphate 4-kinase type 2 alpha)
- TET2 (tet methylcytosine dioxygenase 2)
- YTHDF3 (YTH N6-methyladenosine RNA binding protein F3)
